Phenotype: Erythromelalgia
Species: Homo sapiens
Database: Human Phenotype Ontology gene annotations
Description: Recurrent episodes of redness, burning pain, and warmth of the extremities following exposure to heat or exercise with symptoms predominantly involving the feet.
Identifier: HP:0032147
Parent terms: is a Pain

Genes with this phenotype in their diseases (10):
- SCN9A (sodium voltage-gated channel alpha subunit 9): Primary erythromelalgia (ORPHA:90026, very frequent); primary erythermalgia (OMIM:133020)
- SCN11A (sodium voltage-gated channel alpha subunit 11): Primary erythromelalgia (ORPHA:90026, very frequent)
- SCN10A (sodium voltage-gated channel alpha subunit 10): Primary erythromelalgia (ORPHA:90026, very frequent)
- CALR (calreticulin): Essential thrombocythemia (ORPHA:3318, occasional)
- TET2 (tet methylcytosine dioxygenase 2): Essential thrombocythemia (ORPHA:3318, occasional)
- MPL (MPL proto-oncogene, thrombopoietin receptor): Essential thrombocythemia (ORPHA:3318, occasional)
- JAK2 (Janus kinase 2): Essential thrombocythemia (ORPHA:3318, occasional); Polycythemia vera (ORPHA:729, occasional)
- SH2B3 (SH2B adaptor protein 3): Essential thrombocythemia (ORPHA:3318, occasional)
- TP53 (tumor protein p53): Essential thrombocythemia (ORPHA:3318, occasional)
- PIGA (phosphatidylinositol glycan anchor biosynthesis class A): Paroxysmal nocturnal hemoglobinuria (ORPHA:447, frequent)
